Organism: Saccharomyces cerevisiae S288C
Source: Saccharomyces Genome Database phenotype annotations

Genes whose perturbation gives this phenotype (22):
- COS10 (Cos10p): null, classical genetics, sensitive relative to untreated controls based on the growth ratio PMID:37428107
- CPT1 (diacylglycerol cholinephosphotransferase): null, classical genetics, sensitive relative to untreated controls based on the growth ratio PMID:37428107
- ELO2 (fatty acid elongase ELO2): null, classical genetics, sensitive relative to untreated controls based on the growth ratio PMID:37428107
- ELO3 (fatty acid elongase ELO3): null, classical genetics, sensitive relative to untreated controls based on the growth ratio PMID:37428107
- ERG2 (C-8 sterol isomerase ERG2): null, classical genetics, sensitive relative to untreated controls based on the growth ratio PMID:37428107
- ERG5 (C-22 sterol desaturase): null, classical genetics, sensitive relative to untreated controls based on the growth ratio PMID:37428107
- ERG6 (sterol 24-C-methyltransferase): null, classical genetics, sensitive relative to untreated controls based on the growth ratio PMID:37428107
- GSF2 (Gsf2p): null, classical genetics, sensitive relative to untreated controls based on the growth ratio PMID:37428107
- ICE2 (Ice2p): null, classical genetics, sensitive relative to untreated controls based on the growth ratio PMID:37428107
- LEM3 (Lem3p): null, classical genetics, sensitive relative to untreated controls based on the growth ratio PMID:37428107
- MOG1 (Ran GTPase-binding protein MOG1): null, classical genetics, sensitive relative to untreated controls based on the growth ratio PMID:37428107
- NCE102 (Nce102p): null, classical genetics, sensitive relative to untreated controls based on the growth ratio PMID:37428107
- PDR5 (ATP-binding cassette multidrug transporter PDR5): null, classical genetics, sensitive relative to untreated controls based on the growth ratio PMID:37428107
- PEX10 (ubiquitin-protein ligase peroxin 10): null, classical genetics, sensitive relative to untreated controls based on the growth ratio PMID:37428107
- POX1 (acyl-CoA oxidase): null, classical genetics, sensitive relative to untreated controls based on the growth ratio PMID:37428107
- SLM1 (phosphatidylinositol 4,5-bisphosphate-binding protein): null, classical genetics, sensitive relative to untreated controls based on the growth ratio PMID:37428107
- SYH1 (Syh1p): null, classical genetics, sensitive relative to untreated controls based on the growth ratio PMID:37428107
- TIM21 (Tim21p): null, classical genetics, sensitive relative to untreated controls based on the growth ratio PMID:37428107
- TRP1 (phosphoribosylanthranilate isomerase TRP1): null, classical genetics, sensitive relative to untreated controls based on the growth ratio PMID:37428107
- VAC8 (protein anchor VAC8): null, classical genetics, sensitive relative to untreated controls based on the growth ratio PMID:37428107
- VPS70 (putative zinc metalloprotease): null, classical genetics, sensitive relative to untreated controls based on the growth ratio PMID:37428107
- YDC1 (alkaline dihydroceramidase): null, classical genetics, sensitive relative to untreated controls based on the growth ratio PMID:37428107

Phenotype: resistance to chemicals: decreased (glabridin)
Parent terms: is a resistance to chemicals: decreased
